# NCI-H716

Organism: Homo sapiens
Source: Harmonizome dataset GDSC Cell Line Gene Expression Profiles
Set type: cell line
Association: gene-cell line associations by differential expression of gene across cell lines
Measurement: gene expression by microarray

High expression (375):
MSRB2, NSMCE2, COL14A1, RAB26, GUCA2B, TRIB1, WASHC5, SQLE, PKD1, SYNGR4, ROGDI, MTSS1, SPINK4, COXFA4L2, MKLN1, DEPTOR, GCG, HOXA11, RPRM, AQP7, AKR1C4, SH3BGRL3, RAP1GAP, HOXA5, CACNA2D2,
DYRK4, GUCA2A, HOXA6, TOMM34, AMBN, CACNA1H, GABRR1, ATOH1, PCDHA5, RALA, STX1A, SHC2, MEP1B, NNAT, F5, CKB, CHN2, PNMA3, ALB, PDPR, SEC14L3, NFATC4, KMT5A, GNAS, MLST8,
NPHS1, ALDOA, GPR4, CAPZB, TSC2, NAAA, VAPB, PRPS1, ITGA7, NOS1AP, UCKL1, RAB1A, MC3R, ARHGEF9, KCNH6, FRZB, AKT1, ENTPD5, NRP1, COX7B, ATRX, NEUROG3, BEST2, CBX5, F10,
GPR37, PDE4C, MMP11, SH2B1, GNAT3, FSHR, GSE1, CINP, SERF2, HOXA10, LOC399491, NEB, NXPH4, ZSWIM1, PRKACG, ITGA2B, RNASE4, PPP2R5B, SPIN2A, DTNA, HOXA4, GNGT1, RNPS1, SCN10A, ELOB,
SPTBN4, AKR7A3, MAGED1, PRODH2, NTHL1, SCNN1D, CLCN4, ATP5F1E, PFKM, DACH1, ADGRE3, SLCO1A2, FGL1, PLA2G2E, CDHR5, BTN2A3P, GLP1R, MYO1A, NR2F1, SLC11A1, SUCLG1, RBFOX1, HUS1, H4C1, CST3,
PTGDR2, NPC1L1, ERBB4, UNC13A, MORF4L2, TFF3, TPCN1, CYP7A1, HBA2, PHKG1, DNAH2, MAZ, GRIN2A, STATH, SI, RALGAPA1, TSPYL2, MC2R, CRYBB1, PRPH, OPRL1, PLAAT1, ELN, HSPA1B, KIAA0087,
CYP2B6, HBA1, PDIA2, RNF103, GAS2, RBM17, TTTY1, PLXNA3, DMXL2, DR1, TOLLIP, UGT2B15, ARFGAP1, KLRC3, TTR, ALMS1, EPHA4, KCNH2, BCL9, PCDH9, AMBP, GAPDH, CNOT9, IL13RA1, CLCA1,
IFIH1, TPPP, SUN2, PACS2, HOXC4, RPP25, AGRP, FOXA2, AGR2, PPP3R1, LOC441204, FAM13A, NEDD8, HNF1A, LDB3, KLC1, FAM13C, PMM2, NUMB, MYO7A, GRIP2, SRD5A1, OR52A1, TRA2A, KCNB2,
GPR173, GUSB, CCL27, TMPRSS3, UGT2B28, PDK3, JAK3, FFAR2, EPX, VGF, DCTN3, PPEF1, HNRNPC, GSTA1, PKD2L1, SCG3, ARR3, ZNF160, ZMYM5, TRIM15, IFT140, LGI1, CFHR4, SLC19A2, ACF,
PGK1, MFAP4, ONECUT2, KCNJ6, FOXF1, GRM5, ARF1, NBL1, RPS21, ALX4, ASPA, PRM2, MTHFSD, CDK16, TREX2, FCGBP, HMGB1, HOXA9, FAP, PIGT, GSTCD, SST, SIDT2, BAG1, SLC1A7,
TRPC3, ADORA3, MKRN1, BRINP3, EIF3B, INPP4A, PTMS, ALDH6A1, RNF126P1, TMEM176A, LTK, SYP, CACNA1C, ATL2, ATP9A, CNNM2, G6PC2, HDAC6, GCHFR, ARMCX3, UBE2C, TLE5, MRPS27, ZNF701, MAGEC3,
RAPSN, AP3B2, KIAA0509, GFM1, FBXW12, CARHSP1, PNLIPRP2, ALAS2, SLC35E1, IL22, TMEM163, HSPA2, NME3, SLC34A1, ETV2, HCN2, F7, SSR4, LILRA1, HTR1F, IGFBP2, CRYL1, MMP27, EEF1A2, CDR1,
MYO15A, GJB4, GNB2, HSPA1A, PER1, FGF9, PDIA6, TM4SF5, HIP1R, DLGAP4, FBXW4, KCNJ3, CRYBA2, SSBP3, CLPS, GUK1, CHRND, SERPINA10, LENEP, KCNC1, MOBP, HPCA, EPN1, GAL3ST1, F9,
SEMA6C, GRIK5, RAE1, CDK5R2, IFNA8, KLHL28, PHF24, AKR7A2, CD36, NEU3, LHCGR, PITX2, FAM53B, BDH2, CYP3A7, PTGER2, CLCN5, CCR4, SRPK3, ENO1, HK2, CROCC, GRM3, ONECUT1, RNF113A,
DHRS4, ATP5F1C, SPOCK2, DHTKD1, C8A, KLHL41, B2M, ZFHX2, MBTD1, SMCP, SFTPC, PPIA, SLC66A1, ODAD2, TERF2IP, APOH, HRG, CCDC22, IL17B, PRPF6, HSPB1, HSP90AA1, NOL6, HAO1, HSD17B7

Low expression (146):
FTSJ3, BRMS1, OSBPL11, PIK3R4, BPNT2, SAR1A, RIPK1, ACYP2, PANK2, ASCC3, COIL, CLP1, TMX2, TFDP2, PSMC5, PSMB7, TRMU, CDKN2D, MNS1, WDR73, RRAS2, CLCA2, TBC1D1, EPHB2, ADAM10,
ETF1, PPP5C, DDX5, FOXN2, CNOT6, POLR2F, SURF2, WDR1, ERBB2, GRHPR, CDV3, KMT5B, DNAJC16, SLC25A51, NEK4, RNF25, TOPORS, ASAH1, ZNF207, WDR74, HSPBAP1, ARID4B, MRPS28, UBE2E1, SFT2D2,
ST3GAL1, MBTPS1, LYN, DHX16, KARS1, EEF1D, RAD51D, SHOC2, PISD, TRAF3IP2, SLC35A5, RPUSD2, TTC12, SON, DDB1, ZNF322P1, TIMM10, SNHG14, SDC3, FASTKD5, PUM3, SLFN12, ARMC1, SNRK, DYNC1LI1,
UFD1, CPSF6, CYB5R4, PDHB, DNAJC13, CLINT1, EGLN2, SETX, DDX46, CNTN1, UBA5, GOSR2, GSDME, PSMD12, GSTM3, NR2C2, SLBP, ADD2, GGTLC1, GLO1, EPAS1, CHRNA10, PTPN14, NSFL1C, PEX7,
SURF1, PCNA, CCDC91, BLTP2, RB1CC1, TXNDC9, MRPL16, NHEJ1, HCLS1, RAB23, PENK, MTERF1, PSMB3, RIC8A, EFNA4, UTP18, ZBTB3, TTC9, DPP3, ATP1B3, MTERF3, TOMM22, ARHGEF4, CSTF3, TUBGCP3,
CPM, POLR2G, PLAA, ADSS2, PWP2, NOL7, ZNF134, IL27RA, HARS1, UQCRFS1, SLC38A12, POP4, PSMF1, TAF1, H4C6, MAP2K4, TBK1, CDC42SE1, FKBP15, HNRNPUL2, CYBB
